Organism: Homo sapiens
Source: miEAA, NPInter mature

microRNAs (1):
- hsa-miR-532-3p

microRNA set: BRF2
